Organism: Homo sapiens
Source: miEAA, miRTarBase mature

microRNAs (2):
hsa-miR-185-5p hsa-miR-335-5p

microRNA set: GPR108
